# TRAMP complex

Organism: Macaca mulatta
Source: Gene Ontology annotations
Aspect: cellular component
Evidence codes: IBA biological aspect of ancestor; IEA electronic annotation

A multiprotein complex having distributive polyadenylation activity of a variety of RNA substrates including hypomodified and incorrectly folded tRNAs, pre-snRNAs, pre-snoRNAs, incorrectly spliced or processed pre-mRNAs, cryptic unstable transcripts (CUTs), pre-rRNAs and rRNA fragments released as part of rRNA processing. In S. cerevisiae, the complex consists of either Pap2 (also known as Trf4) or Trf5, Air1 or Air2, and Mtr4, and is involved in RNA 3'-end processing and in RNA surveillance and quality control.

Genes annotated directly (5):
- MTREX (Mtr4 exosome RNA helicase): part of, IBA; IEA
- TENT4A (terminal nucleotidyltransferase 4A): part of, IBA
- TENT4B (terminal nucleotidyltransferase 4B): part of, IBA
- ZCCHC7 (zinc finger CCHC-type containing 7): part of, IBA
- ZCCHC8 (zinc finger CCHC-type containing 8): part of, IEA

Identifier: GO:0031499
Parent terms: is a nuclear protein-containing complex
